# Aplasia of the distal phalanges of the toes

Organism: Homo sapiens
Source: Human Phenotype Ontology gene annotations

Absence of the distal phalanges of the toes.

Genes with this phenotype in their diseases (1):
- EOGT (EGF domain specific O-linked N-acetylglucosamine transferase): Adams-Oliver syndrome 4 (OMIM:615297, 2/5)

Further genes annotated to more specific terms (4):
FIG4 KCNN3 TBX5 VAC14

Identifier: HP:0010645
Synonyms: Absent outermost bone of the toes
Parent terms: is a Aplasia/Hypoplasia of the distal phalanges of the toes; is a Aplasia of the phalanges of the toes
Child terms with annotated genes: Aplasia of the distal phalanx of the hallux (2); Absent distal phalanx of the 2nd toe (1); Aplasia of the distal phalanx of the 4th toe (1); Aplasia of the distal phalanx of the 5th toe (1)
